Organism: Homo sapiens
Source: DisGeNET, all sources
Class: Neoplastic Process

Score below 0.1, mostly text-mined (17):
- ALCAM (activated leukocyte cell adhesion molecule)
- RUNX2 (RUNX family transcription factor 2)
- CD28 (CD28 molecule)
- EPOR (erythropoietin receptor)
- HOXA1 (homeobox A1)
- CXCL8 (C-X-C motif chemokine ligand 8)
- PLAUR (plasminogen activator, urokinase receptor)
- TRIP13 (thyroid hormone receptor interactor 13)
- SEMA3A (semaphorin 3A)
- TRIM56 (tripartite motif containing 56)
- CYTOR (cytoskeleton regulator RNA)
- MIR192 (microRNA 192)
- MIR214 (microRNA 214)
- MIR27B (microRNA 27b)
- MIR342 (microRNA 342)
- MIR363 (microRNA 363)
- LINC01234 (long independently transcribed non-coding RNA 1234)

Disease: Multiple myeloma progression
UMLS: C1868950
